CREB3L3 (cAMP responsive element binding protein 3 like 3)
Homo sapiens, ChEA3 tissue library, colon

Content: genes co-expressed with the factor in samples of this tissue

Co-expressed genes (300):
SLC28A1, RBP2, SMIM24, KHK, C17orf78, SLC2A2, ABCG8, HAPLN4, SLC5A1, ALDOB, SLC6A19, SLC15A1, FBP1, SLC5A9, RP11-400G3.5, GPD1, CYP2C19, MS4A10, CCL25, CPS1, CYP2C18, FOLH1, CIDEB, CYP2C9, ENPP7,
ACE, APOA4, GATA4, MTND4P20, TMPRSS15, CLDN15, OTC, CYP3A4, GBA3, PCK2, TREH, GIP, XPNPEP2, NAT8B, ABCG5, MEP1B, SLC5A4, SULT2A1, SLC13A2, PEPD, ERICH4, MTTP, APOC3, UGT1A5, GSTA1,
RP11-468N14.5, OTOP3, FABP2, AADAC, MGAM, TKFC, UGT1A1, ALPI, UGT1A3, ACE2, SLC7A9, SLC2A5, UGT1A10, UGT2B11, AQP10, GATM, SLC6A4, ACY3, AC114812.10, UGT1A2P, AC114812.5, UGT2B29P, LCT, CYP4F2, UGT2B15,
ASAH2, DPEP1, SLC5A12, ENPEP, CYP2D6, PKLR, NPC1L1, NLRP6, FOLH1B, SFRP5, CTD-2085J24.5, AL135787.1, S100G, SLC46A1, MROH2A, HNF4G, UGT1A4, SLC3A1, MAF, GATA5, RP11-704M14.2, NAALADL1, MS4A8, UGT1A8, MYO1A,
UGT2B28, CDHR2, RP11-468N14.3, MME, REEP6, UGT2A3, ANPEP, RP11-468N14.7, OAT, RP11-407N17.3, SLC17A3, DNAJB3P, DPP4, SLC23A1, TM4SF20, PTGR1, UGT2B7, CH507-152C13.3, UGT2B17, APOB, CDH16, DGAT1, MLN, MTARC2, KCNJ13,
ADGRG7, HEBP1, SLC1A1, DAB1, SLC22A6, MAOB, AQP2, OIT3, CLUHP6, CPO, PLB1, SLC13A1, SI, CYBRD1, UMOD, UGT1A6, MYRFL, CYB5A, RPL17P11, SLC10A2, CTD-2005D20.1, UGT2B27P, CNDP2, FAM151A, AC007325.2,
MALRD1, SUSD2, NTS, ACSL5, IGSF23, G6PC1, RP11-468N14.09, SLC22A12, DEFA6, RP13-644M16.5, DTNA, MEP1A, CEACAM18, PRAP1, SLC34A2, SLC35G1, SOWAHA, C1orf115, CBR1, SLC5A11, MS4A18, CHN2, RP13-644M16.4, CUBN, UGT2B10,
ZNF773, UGT3A1, CYP2A6, UGT2B4, PLCB3, TM4SF5, NR1H4, UGT1A13P, UGT1A9, ADH4, GCNT4, CYP2C58P, SELENOP, PLA2G12B, PRKG2, CYP27A1, ACY1, RP11-188P8.3, GC, FABP6, SLC34A3, AKR7A3, ANXA13, DHDH, ZNF488,
RP11-790I12.6, FAM3B, TMEM253, VNN1, CYP4A11, RP11-575G13.3, HAAO, SLC2A7, PGC, ATRN, SLC52A1, UGT2B24P, ENTPD7, SLC17A8, NAT8, SOX6, IYD, MGAT3, ADH6, EMB, CPA2, PRODH, ABCG2, RP11-132E11.3, SEC14L2,
SHBG, LIPA, NR0B2, RPS29P12, TMEM174, SLC12A1, APOA1, GDA, UGT2A1, AC114812.9, RP11-1267H10.1, FMO1, MST1, SLC36A1, MFSD2A, ABCC6, C6orf58, TM6SF2, DEFA5, GIPC2, SLC46A3, NAGS, CYP2B7P, BDH2, EPB41L3,
TRPV6, AGMO, UGT1A7, LPGAT1, PRSS2, BHMT, SCAMP5, RALGPS1, AQP6, RP11-618I10.2, ENPP3, RP11-1267H10.3, PCK1, CA13, SLC1A7, ADA, RP11-790I12.4, LPIN2, ACOX2, SLC28A2, GGT8P, MUC6, MGAT4A, FXYD4, UGT2A2,
HSD17B11, AQP3, CDHR5, SLC7A7, A1CF, SAT2, SLC22A8, SULT1E1, GK, DDC, NHERF1, RP11-265G8.3, TMEM252, TM4SF4, PIK3C2G, FCN2, PLG, UGT1A11P, APOBEC1, EPHX2, FXYD2, RHOU, PECR, GCNT1, BTNL8
